# nuclear envelope organization

Organism: Xenopus laevis
Source: Gene Ontology annotations
Aspect: biological process
Evidence codes: ISS sequence or structural similarity

A process that is carried out at the cellular level which results in the assembly, arrangement of constituent parts, or disassembly of the nuclear envelope.

Genes annotated directly: acts upstream of or within, ISS (5):
- ctdnep1.L (CTD nuclear envelope phosphatase 1 L homeolog)
- lmna.L (lamin A/C L homeolog)
- reep3.L (receptor accessory protein 3 L homeolog)
- reep3.S (receptor accessory protein 3 S homeolog)
- reep4.S (receptor accessory protein 4 S homeolog)

Further genes annotated to more specific terms (8):
ankle2.L, atr.L, chmp2a.L, chmp4b.L, chmp7.L, ppp1cc.L, ppp1cc.S, spast.S

Identifier: GO:0006998
Synonyms: nuclear envelope organisation
Parent terms: is a membrane organization; part of nucleus organization; part of endomembrane system organization
Child terms with annotated genes: nuclear membrane organization (11)
